Organism: Xenopus tropicalis
Source: Gene Ontology annotations
Aspect: molecular function
Further genes annotated only to more specific terms: 1853
Evidence codes: IEA electronic annotation

Genes annotated directly (1):
- dapk1 (death associated protein kinase 1): enables, IEA

GO term: purine ribonucleoside triphosphate binding
Binding to a purine ribonucleoside triphosphate, a compound consisting of a purine base linked to a ribose sugar esterified with triphosphate on the sugar.
Identifier: GO:0035639
Parent terms: is a nucleoside phosphate binding
Child terms with annotated genes: ATP binding (1497); GTP binding (363)
